Relations of Homo sapiens SLC17A7 in MSigDB transcription factor motif sets, through Pathway Commons

SLC17A7 has its expression controlled by GTF3A; SPZ1.